Compound: PD119589
Species: Homo sapiens
Database: Probes & Drugs

Targets (8):
- CYP1A2 (cytochrome P450 family 1 subfamily A member 2): biochemical pActivity 5.07
- CYP2B6 (cytochrome P450 family 2 subfamily B member 6): biochemical pActivity 4.3
- CYP2C19 (cytochrome P450 family 2 subfamily C member 19): biochemical pActivity 4.96
- CYP2C8 (cytochrome P450 family 2 subfamily C member 8): biochemical pActivity 4.3
- CYP2C9 (cytochrome P450 family 2 subfamily C member 9): biochemical pActivity 6.26
- CYP2D6 (cytochrome P450 family 2 subfamily D member 6 (gene/pseudogene)): biochemical pActivity 4.88
- CYP2E1 (cytochrome P450 family 2 subfamily E member 1): biochemical pActivity 4.3
- CYP3A4 (cytochrome P450 family 3 subfamily A member 4): biochemical pActivity 5.4
